Organism: Homo sapiens
Source: Harmonizome dataset Allen Brain Atlas Prenatal Human Brain Tissue Gene Expression Profiles
Set type: tissue
Association: gene-tissue associations by differential expression of gene across tissues
Measurement: gene expression by microarray

High expression (1048):
CEACAM21, SHISA3, GNLY, SERPINA4, SYNE3, WDTC1, MIER2, MYRF, PF4, GCM1, HNF1A-AS1, KRTAP19-5, NKX2-2, MSLNL, KLRC1, KRT81, KCNH6, WNT9A, CST5, HSD17B6, RHBDL1, LYPD5, RNF167, TACR1, UGGT1,
LGI3, GATA3, PITX2, DNAJC5G, NPAS3, TRADD, BAHD1, TMEM207, SIGLEC12, ORMDL3, CIDEB, TSPAN10, CRHR1, PF4V1, RTN4RL2, PDE6H, KRTAP19-1, OR2M7, C1QL4, TF, CDK5R2, SOST, TAS2R39, AMTN, GNA15,
MIR22HG, BRICD5, PPBP, MAG, CCDC61, KCTD19, TIMM50, CST3, LOC100130856, ASIC4, RPS6KA1, DNAJC22, TOLLIP, NRTN, WDR37, PLEKHH1, SIRT2, AVPR2, CABP5, PRR21, IRX1, LCE1C, MOBP, KRTAP5-2, SIGMAR1,
PROC, SLC5A12, CD19, MNMIP1, FOXE3, DEFB4A, HAMP, RHOF, OR2T6, TUBA4A, LENEP, NLRP9, IP6K3, RTN3, KIZ, ALPG, PPBPP2, CLPS, SHPK, MBLAC2, SLC6A17, VAMP2, SLC5A2, CRHR2, LRIT2,
TGIF2LY, OR14A16, PLSCR5, KCNH4, STRC, CDH5, OLIG2, THBD, PAPPA, FTH1, CEBPB, SLC16A4, BSPRY, TMEM89, TNMD, APOL1, UBD, DUSP21, BRD3OS, ENDOD1, CDSN, CLEC1B, ESRRG, SPN, NKX6-3,
MGAT5, JADE3, PIM3, APCS, IQSEC3, TBC1D10B, ERMN, GPAT3, SLC38A3, LOC100130264, LINC00668, VAMP1, MT1E, MBD3L3, ATP6V1A, CDH22, MMP17, MAL, SNCB, POLR1HASP, IAPP, SPATC1L, CEND1, PRB4, OR5AC2,
GPR156, MYOG, SDK2, KCNQ1, KIAA1143, TP73, EXOC3L2, PRF1, PATE3, GORASP1, TNS1, TMEM114, STPG1, ALDOC, ALDH1A1, TMEM175, C1QL1, ASMT, UPK2, KIR3DL1, GBA3, GDF2, SLC12A5, PIRT, ALDOA,
LINC00954, FBXL14, UCN3, GIMAP6, VSIR, SERPINF2, CPXM2, CACNG8, SYT12, CHAD, CHRNB3, EPS8L2, SRD5A2, GRIN1, GPRC5D, MT1M, NSF, SLC39A12, MPC1, CAMTA1, FZD1, ELOVL7, CNP, ADGRE3, ZFPM1,
NANOGNB, IL12RB1, SLC26A9, ZBTB20-AS1, ADGRE5, PRR5, POU4F1, VPREB3, CHKA, PNMA5, TNXB, PRR4, GLIS1, TBX5, LRRC41, DGKH, SERINC4, H1-9P, PADI4, REG1B, GJA1, PTPRZ1, UGT2B28, RETREG2, ULBP1,
CMTM5, MT1F, FOXA1, SASH1, KCNN4, TMEM151B, NPFFR1, FAM89A, PP14571, PLAC4, CPA3, VGF, LOC284009, EDNRB, DEFB124, SPATA12, IFITM10, SLC7A10, GPR17, EGR3, FIBIN, LGALS2, SMAD7, FCGR1A, OPA3,
TLR10, PRRG4, PDXK, BEND6, ATN1, NPFF, GJC2, PASD1, LMOD1, FAM8A1, ASB16, ELK3, LINC00319, PHYHIPL, NIPAL4, PCDH9, NLRP14, HCRT, SERPINE2, BNIP3, MAGEB1, WFDC10B, CSRP3, SNPH, FAM124A,
MUC6, KCNV2, STEAP2, PAX4, PMCHL2, TRDN, TMEM229B, CORO6, SLC22A17, ALDOB, DKK4, GALNTL5, IRF8, TH, EVC, CYB5R3, SPRED1, ZNF496, MMD2, DCPH1, CRTC1, RTL9, MEI1, DYNLL2, CASTOR1,
PMP2, RAB41, DLGAP3, KDSR, APCDD1, COL10A1, NOVA1, SMIM10L2B, LOC100129455, SIGLEC14, SHISA4, CD79A, SERPINA1, FAM219A, SSTR3, DCSTAMP, VN1R64P, SOX8, SLC48A1, FAM43B, KAT2B, FCER1G, ITGB2, RBPMS2, SLC17A8,
CREB3L1, DCAF12L2, SMIM3, SLC24A2, TRIM42, BARHL1, LCK, ZNF579, HTR3C, WNT6, LIX1, TICAM1, TAF6, LHX1, NPHS2, ZNF672, PRSS2, TRPC5OS, IGFALS, GLYATL3, VSTM1, KANK1, SIGLEC6, COX6A2, MOG,
ZBTB1, SLC30A3, GPR20, UGT8, LCE6A, LPO, THTPA, ATP1B2, TRIM58, PELP1, GAS8-AS1, IGFBP7, LOC113230, FA2H, NT5DC1, CALY, PRKACA, FTHL17, KRTAP5-11, MCHR1, TLX2, PRSS56, FAM194C, RNASE13, LACTBL1,
MGAT3, GRXCR1, LINGO3, SCGB3A2, LOC644135, RND2, SLC6A2, MAFG-AS1, TIMP3, FAM215A, PACSIN1, KLHDC7B, CAPN3, KRT9, SMURF1, GAREM2, MT1L, APLN, BRINP1, BMP8B, ALPP, NEFH, OR3A3, PLBD2, TSPAN11,
GLMP, PRR18, RNF128, RTL4, MUC3A, ADGRG1, TTC39A, CLEC14A, SLC7A8, LOC646513, LINC01126, VSIG8, DSCR10, LHPP, SNX30, CT47A11, TMEM140, SFTPC, BAALC, CTRB2, CSPG4, PTMS, ASB16-AS1, NDRG4, STAR,
LMO7DN, LRRC10, NTN1, HSPC081, RPE65, FAM86JP, ABCC9, PSMD12, MROH6, EVX1, URAD, SERPINA10, ITIH6, GPRASP1, CYP2S1, DRD5, INSL5, TCAF2, SHROOM1, MOGAT1, OR2H2, BIN1, ATP8A1, DNAJC25, SNCG,
TMEM82, CLEC4M, TNIP3, HAO1, SNX11, CD300C, MBNL1, MEFV, PPP1R14A, SMIM22, APOE, SMCR5, GLYATL1, NPW, OR10H2, SLC34A3, PRAF2, ABTB3, TRHR, NCAM2, DBX2, FOXI1, OR2C1, AP5S1, HSD17B2,
TFEC, CADM2, CPEB2, RCOR2, LCE3E, GABARAPL3, BAMBI, BTBD16, OR3A2, NAA38, SCGB1C1, NINJ2, QPCTL, PGAM1P5, WIPF2, KCNIP3, CALCR, FDCSP, TMEM277P, IRX3, MATK, MGST1, PFKFB1, SF3B4, NOS3,
NKD2, MT3, CBX7, SOX30, LOC440934, NPBWR2, DMBX1, MYPOP, EFR3A, SPARCL1, FGF3, PPL, THBS4, KRTAP2-4, NUTM2F, CYCS, BBOX1, RASIP1, ZBTB22, OMG, PVRIG, MYADM, ATP4A, LIMK1, ALK,
PCP4L1, ATP1B1, INAVA, NACC2, KIR2DL4, MTSS2, ADCY4, LRRC69, PRR13P3, TRIM51, FGF4, VAV1, AQP2, GPR3, NDRG2, OTX2, NAT2, FOXD2, GABRR1, APOLD1, IRX2-DT, KCNE5, HCAR2, INPP5D, KRTAP19-8,
GPC5, TUBG1, INAFM1, RASGRP4, GLP2R, FGF7, BAIAP2L2, TEDAR, ENPP2, RGS18, KPRP, ABCG1, PMCH, AQP10, OR51S1, LINC03124, INSYN1, PRTN3, LIMA1, SYNGR4, RRAS, SRY, NPPB, FLJ34521, SOAT2,
SLC4A10, CBFA2T3, INPP5F, SYCN, IRX2, HIVEP3, IGFL3, IL17RE, HOXD9, ZG16, BLID, CKMT1A, AQP7P1, CAST, SMIM10L2A, ZNF580, MIGA2, FTH1P14, GLIS2, TPSG1, PSMB11, ANGPTL4, INHBC, GAB4, ZNF833P,
GABRA1, ZMAT3, TEX56P, APOD, IL36A, TFPI, TFF3, TAFA3, RGCC, CDRT15P3, SPSB4, TBC1D28, POU4F2, GZF1, SLCO1A2, KRTAP19-6, LY6G5C, IGDCC4, NLRC5, TMEM151A, MT1B, PRELP, TSPAN12, TMT1A, USP53,
TAAR5, CHST13, SLC22A11, CISD2, WFS1, UPK3B, MT1G, KLK2, PGAM4, CELA2A, SLC60A1, NHS, HCN4, CAMK2G, ARHGEF37, OR5F1, ZBTB7C-AS2, IGSF9B, RUSC1-AS1, RAB27B, VAV3, SPATA18, KLRC3, BTNL8, CLDN11,
RPGRIP1, OGT, TREML1, OR1A2, NCCRP1, KLRC2, CNPY1, FLJ13224, IFITM4P, SCHIP1, TAC1, SHROOM2, SHOX, ERG, APOL6, FTMT, SLC18A2, CISD1, STEAP3, KRTAP10-12, USP54, EIF4E1B, GAL3ST1, ZC4H2, CLEC2L,
MRGPRX1, HLA-K, CD300A, EPAS1, LILRP2, RASSF5, TRPM2, IKBKE, INSL3, IL9R, ZNRF4, POM121L12, TBXT, TDRD10, CSDC2, RAB31, KMT5C, USP43, ADAM33, ZNF575, WFDC13, KLK10, LOC729680, CDC42EP5, LCP2,
P2RY10, FLJ25758, FBXL19, PPY, PRNP, HBQ1, ADCY9, LTBR, WDR7, LY6K, KCNA6, ADD3, PLPP2, RNLS, CYP24A1, NKX6-2, CYP51A1, GRIN3B, PIAS1, FAM216A, CLEC3B, TRPC3, LINC02897, CXCR1, ENPP6,
BCAS1, EBF3, SLC26A11, TBC1D27P, NMRAL1, PON3, GPER1, PITX3, KRT3, RTKN, CLEC1A, ADH1C, ENPP3, CIMIP2A, CHRNA2, EVPLL, CRNDE, LMO1, XYLT2, TTLL9, ODAD1, ZFP42, GRPR, JDP2, LHFPL5,
PTPN22, TRIM62, HCST, OR10K2, SLC22A20P, DPM2, MAN1B1-DT, GFI1B, DKFZp434L192, ACAN, OPRL1, SEZ6L2, MT1H, MAP9, RHD, HTRA1, CCNE1, TRIM10, NACC1, HOXB5, ESYT3, FHIP1A, SLC10A1, POLR2A, MAJIN,
OR10A6, NKX1-2, TRPV2, NAP1L5, TMEM239, MLPH, CTXN3, RMDN2, ELOVL4, CHRM2, IRAK3, NKX6-1, OLFM2, PTCHD1, KSR2, ADAM29, ARHGEF15, PLPP7, CD4, OR10G2, CNFN, SYP, UBL3, SLC27A3, COL8A1,
SPATA19, EML2, FLJ22184, DAGLA, OR8B2, CARINH, NAP1L2, CFAP126, SLC12A4, DDIT4L, SELE, RNASEL, NSUN5, SCRN1, CLDN17, KCNJ16, GPRASP2, SH3BP1, LOC100128922, RHOH, CHADL, RNPS1P1, PTAR1, ACTRT1, CRNN,
MFRP, PRSS1, MADCAM1, PHLDA2, RBSN, GSC, IFNL2, PLAAT5, PPP1R3C, KATNB1, IFNA1, SULT1E1, SLC16A10, WDFY4, TMEM54, LINC00839, LUZP2, ADCY10, RB1, GKN1, B4GALT6, CTRB1, COX6B2, EGFR, CLDN8,
ADAMTS4, DIPK1A, CASKIN1, GLUD1, PHLDA3, PAX9, PLOD3, HNF1A, MDS2, MYOZ2, TMEM38A, GZMB, ZNF275, ZNF648, OCIAD1, WNT8B, KRT28, NCOA7, LCE1D, LRRC32, PLP1, SYT17, SNX10, MRPL2, NDUFV3,
OR12D3, TMEM130, BARHL2, PRL, FAM91A1, SLC19A3, LZTS3, GLDN, SYNE4, NR4A1, CSF3R, NFKB2, SOS2, PAX7, SCARF2, SLC9A8, FOXS1, CCDC110, TTYH2, NDUFA3, ADARB2-AS1, PER3, OR6N1, CD101, BARX1,
IDUA, ABCA8, RNASE2CP, ACYP2, LGALS13, LPCAT4, XCR1, OR5M9, ZBTB47, RTN4, ARTN, LPA, LINC00622, PRSS3P2, MESP2, LAMA4, CCL16, KRTAP6-1, ZPLD1, TFAP2B, KCTD17, MSRB2, ADGRF3, AMPD3, DENND1C,
BNC2, FFAR3, UNC5B-AS1, PDGFRA, AQP9, CFAP77, PLA2G10, SLC67A1, MALL, ZNF157, CACNA1E, NAALADL2, DLX3, PRSS3, HPR, MS4A3, CEACAM16, NDUFB9, SRARP, IL17RB, IFI27, ARHGAP24, ACBD5, ENTPD7, MAGEB18,
COMP, CSPG5, KANK4, NAPG, UBTD1, HOXC4, GJB1, SERPINB9P1, PCDH7, ILRUN, LGALS16, GSN, LEFTY2, HS6ST2, WDFY3-AS2, EDNRA, CIMAP1D, BCAM, REG1A, RCAN2, DES, NTRK2, IL1RAPL2, DTWD2, OR10G7,
OR2D2, SCN3B, DDC, OR4X2, TNP2, MT2A, PREPL, NMBR, CDH7, IDI1, TMEM41B, MPP7, ESM1, HMGCS2, LANCL3, IL17A, UMOD, PLLP, RFPL3, NDUFS1, EBF2, KIR2DS4, LOC401480, RXFP4, HPCA,
GHITM, BHLHE40, NLRP6, FGF17, AFAP1L2, MAP6D1, LOC401176, ATP13A2, LOC100128164, RFPL4B, ZNF474, MIER3, RHOG, PLCD4, MT1X, TLCD1, ACRV1, LINC01559, ACSL6, PLSCR4, RNF5P1, NXPE2, CADPS, TUBA4B, ADCYAP1,
ME1, ACSL5, KRTAP5-1, USP45, FTH1P20, TMUB1, CCT8L2, RAPGEFL1, PLK5, CTCFL, ONECUT1, CFAP97D1, LTN1, ITPKB, TUBA3C, RAPGEF1, PNPT1, CREG2, GFRAL, MINAR1, SH3PXD2B, OR10Q1, CFAP47

Low expression (544):
GALNS, GTF2H1, DNAL4, UBL4B, C20orf204, ZNF224, MYLK3, TGM5, PTPN14, STK4, SPATA31G1, VTCN1, STX6, KCNRG, CEP162, SIAH2, ZNF671, ZNF840P, RSAD1, NOXRED1, WDR20, NFKBIL1, PLEKHG7, NUMA1, ZKSCAN3,
EIF2S2, DRC5, ZNF35, ZNF417, APOBR, KLHL10, DGCR8, THG1L, ADGB, TRNAU1AP, RMND1, KDM3B, RPA2, METTL16, ZNF534, VSTM5, RNF148, CSNK1G1, LOC728637, PIK3AP1, SETD2, GTF3C3, TIMM10, KIAA1210, HSD17B7P2,
TTC27, TRIM3, ERVW-1, MSH4, GOLGB1, GTF2E2, JMJD1C, ZNF398, IFT81, CEP95, SPMIP10, EIF2B2, UBAP2L, SCP2D1, QRSL1, BTNL2, IPO5, FMN1, LSP1, ZNF543, SETBP1, TAF1L, ZDHHC6, ZNF772, LOC401913,
MRPL24, FGF19, RTEL1, LRRC42, LRRFIP1, LINC01549, ARPC3, MEPE, CHTF8, ZNF502, IZUMO1, XKR7, RPL36AL, GABPB1-AS1, PSMA7, NYNRIN, ALDH8A1, ABRA, PDCL2, AP4M1, ZNF140, APOBEC3A, ZNF570, SKOR1, CHCHD1,
RPL4, ZNF3, APOBEC2, CLRN1, COPA, CCL8, ZNF2, NAIF1, ANP32A-IT1, TSBP1, FAM9B, LOC642929, BFAR, FRK, ELK1, DHX29, AGPAT4-IT1, LRRC19, SLC29A4P1, TRAF2, GMEB2, CWC25, FXR2, LRRIQ4, MARCHF6,
EXT2, METTL14, FXR1, TOMM6, RPLP0P2, LOC646670, RBFA, WNK2, TMED6, SMYD4, AHCY, CROCC, SARNP, PRR14, PRDM10-DT, CEL, RAB25, NACAD, RBMX2, FARS2, DPPA2, CNOT10, PGLS, AFDN, TRIM65,
GMIP, DYRK1A, MIA2, FAU, RPP38, ASTE1, BYSL, ANKRD18DP, CSTF1, CRNKL1, VN1R1, HERC2P2, HPS4, POTEJ, FKTN, MPZL2, HAO2, HNRNPL, NIP7, FAM106A, RABGAP1, BRME1, PARP16, YY1AP1, NFYC-AS1,
UBE2J1, C2orf68, DHX35, MS4A14, SPATS1, ACTR5, ADCY3, KRT71, RPL39L, ADGRF4, XPA, GUCY1B2, ENTR1P2, ST7L, LINC01120, RPL10, THADA, PRELID3A, GRHL1, TSPO2, NSUN2, ZSCAN4, TRIR, RPS3, OR6K3,
ZNF407-AS1, ARL8A, CRYBA4, ODC1, ALKBH3, ARPC4, DDX55, SMR3B, WNK4, OBI1, KCNU1, SMIM19, PUM3, ZNF260, PLEKHO2, SNRNP40, POGZ, RYK, GOLGA3, CAVIN4, NLRP2, ARHGAP8, ITK, GON4L, EPSTI1,
OIT3, SEMA3F, AKT1, LOC442517, SEC14L1, SCUBE1, EBLN2, OTUD4, LSM14B, GTF2B, U2SURP, LHX3, UBE3B, SPANXN3, AICDA, PAK1, IDO2, ATAT1, CLEC4D, FTSJ3, ZNF451, OGG1, ZNF121, UNC13B, LEF1-AS1,
UTP25, SUMO1P1, DCUN1D5, RPL34-DT, DNAJC17, SETDB1, DLG5, LOC202181, RFX3, IRF6, GMEB1, EDN2, QARS, PILRA, TAS2R8, GK2, ADPGK, HIKESHI, SEPTIN4, WDR73, NBPF3, PRPSAP1, CSKMT, RAF1, UBE2L3,
RPL7, SYCP2, HSD17B7, TRIAP1, FLJ20518, SCGB1D4, CMAHP, RIOK2, ZNF410, PRKCSH, PSMC1P9, ZNF749, HTRA2, ZNF791, TRAPPC2, PPP1R21, NXPE1, DDX4, ARMC12, POLR1A, MRPL45, ANAPC1P1, TMEM131L, MYH13, TNFRSF10D,
BAHCC1, ZFP62, FAM216B, SRP54, IQCF6, LINC01089, BOD1L2, FAM74A4, ZNF182, ALMS1P1, GNL2, ALMS1, TAF7L, ZNF587, TMPRSS2, LINC03040, SLC25A30, SLF2, DCTN2, PRKRIP1, C2orf81, PRPF3, ZNF589, PLGLB2, NVL,
DDX47, MRPS5, OTOR, CCDC42, MTRF1, LYAR, PRKX, DNMT3L, NBPF1, MAD2L1BP, ADAR, SAAL1, HSF2BP, LIMD2, WNT2, MAB21L4, RP9, SLC35G4, BLVRA, COLGALT1, FRMD7, ZNF501, DSC1, TRMT13, TTC1,
LEPROTL1, KPNA3, MIR17HG, STRADA, RPL17, SPATA31F3, PAXBP1, EIF2B1, POLR3C, LOC100506282, PIN4P1, ADAMTS20, ZNF337, EED, MCCC1, GNRHR2, STAU1, F2, BLOC1S6, TTI2, GDI2, EMD, TAFAZZIN, ZMYM5, WSB1,
ATXN3L, ZKSCAN8, DHX15, NRBF2, STAG3L2, GDF3, KRT8P41, DNAJB5, SMU1, PKD1L2, RNF111, ZNF80, GTF2A1, PSMB3, OSCP1, LOC391722, THUMPD1, INTS14, RBMXL1, LCE1B, ZNF552, MT4, POLA1, SNRPB2, SF1,
ASAP1-IT1, EXOSC1, VPS37C, POLR1E, ST13P1, SLC2A7, BEND3, MGAT2, PSMG2, EIF4A1, PTPRQ, KANSL1, CCR2, UCK1, SPANXN4, ZFP82, EDEM2, TNRC6A, DNAJC5B, SPACA7, LOC100131360, DDX10, SMARCE1, MARVELD1, ITGB6,
GNB1L, SULT1C3, BOD1, SLC25A26, TXNDC5, DMRT3, CHMP3, ANKS3, CD28, MGC27382, CDK5RAP3, CSNK2A3, VIRMA, ZBED2, BOLA1, PSMA1, LOC285074, LOC100133131, SETD6, SNW1, USP9Y, FNBP4, DNAJB13, HBS1L, ZNF382,
SMURF2, PCDHGB2, LRGUK, HADH, POP1, SLAIN2, RGPD1, LYRM1, DSC3, ZNF34, RUVBL1, HMGB1P1, CLUHP3, DAP3, SNRK, ZNF212, NSD1, FBXL12, DIS3, ZNF33B, ZNF605, HADHA, BTF3, HPD, ZNF480,
ZNF320, BSDC1, CCDC17, CFAP73, PMS2P2, FLJ38668, TAS2R5, BRDT, PCDHGA2, RLIM, GTPBP2, NDST2, TYW1, CD274, EHMT1, PMS2P10, TXLNG, GATA5, SNIP1, DDX39A, ATF2, GPR183, EIF3L, CPLX4, EZH1,
LENG1, C1QL3, PPIAL4A, ZNF135, THUMPD2, CCT6A, MS4A12, SUN1, ZNF250, NKX2-1, RRM1, ERMARD, VEZT, PI4KAP2, RNF34, NR2E3, KLRK1, MIOS, ZNF710, RPL3, FAM107B, SERPINB13, PDE7A, LINC00667, ST6GALNAC2,
ZNF134, FOXD3, CNOT8, FAM25A, LOC93622, ZAR1, CEP68, NAT9, ZNF763, TOX4, OR4C11, C9orf85, SEC61B, VPS29, DNAI2, CLASRP, CALML6, MGARP, CBFA2T2

Set: midbrain reticular formation
Part of the reticular formation located in the midbrain tegmentum (Uber Anatomy Ontology, UBERON_0002639)
